learning
Homo sapiens, Harmonizome dataset GeneRIF Biological Term Annotations

Any process in an organism in which a relatively long-lasting adaptive behavioral change occurs as the result of experience. (Gene Ontology, GO_0007612)

Set type: biological term
Association: gene-biological term associations from literature-supported statements describing functions of genes
Measurement: association by literature curation

Genes (94):
- LEP (leptin)
- DNMT1 (DNA methyltransferase 1)
- NCDN (neurochondrin)
- CDK5R1 (cyclin dependent kinase 5 regulatory subunit 1)
- TPH2 (tryptophan hydroxylase 2)
- KCNH2 (potassium voltage-gated channel subfamily H member 2)
- LPL (lipoprotein lipase)
- MDM2 (MDM2 proto-oncogene)
- AMFR (autocrine motility factor receptor)
- CREBBP (CREB binding lysine acetyltransferase)
- CHAT (choline O-acetyltransferase)
- SLC6A8 (solute carrier family 6 member 8)
- OMG (oligodendrocyte myelin glycoprotein)
- PTPRN2 (protein tyrosine phosphatase receptor type N2)
- SYNGAP1 (synaptic Ras GTPase activating protein 1)
- ALDH2 (aldehyde dehydrogenase 2 family member)
- GABBR2 (gamma-aminobutyric acid type B receptor subunit 2)
- FMR1 (fragile X messenger ribonucleoprotein 1)
- CDH8 (cadherin 8)
- KIAA0319 (KIAA0319)
- CD36 (CD36 molecule (CD36 blood group))
- DRD4 (dopamine receptor D4)
- APP (amyloid beta precursor protein)
- DICER1 (dicer 1, ribonuclease III)
- GRIN2B (glutamate ionotropic receptor NMDA type subunit 2B)
- DOP1B (DOP1 leucine zipper like protein B)
- ARVCF (ARVCF delta catenin family member)
- ATXN2 (ataxin 2)
- SLC16A2 (solute carrier family 16 member 2)
- ABCG2 (ATP binding cassette subfamily G member 2 (JR blood group))
- SOD3 (superoxide dismutase 3)
- CLSTN2 (calsyntenin 2)
- SLC6A3 (solute carrier family 6 member 3)
- NGFR (nerve growth factor receptor)
- GABRG2 (gamma-aminobutyric acid type A receptor subunit gamma2)
- GHRL (ghrelin and obestatin prepropeptide)
- PRNP (prion protein (Kanno blood group))
- LHX5 (LIM homeobox 5)
- ATP1A2 (ATPase Na+/K+ transporting subunit alpha 2)
- CREM (cAMP responsive element modulator)
- SLC6A1 (solute carrier family 6 member 1)
- KLK8 (kallikrein related peptidase 8)
- PTHLH (parathyroid hormone like hormone)
- DRD2 (dopamine receptor D2)
- HTR7 (5-hydroxytryptamine receptor 7)
- OXT (oxytocin/neurophysin I prepropeptide)
- AKT1 (AKT serine/threonine kinase 1)
- SOD1 (superoxide dismutase 1)
- HTR1A (5-hydroxytryptamine receptor 1A)
- CRHR1 (corticotropin releasing hormone receptor 1)
- PSEN2 (presenilin 2)
- STIM2 (stromal interaction molecule 2)
- MAOA (monoamine oxidase A)
- SNCA (synuclein alpha)
- TACR3 (tachykinin receptor 3)
- SLC6A4 (solute carrier family 6 member 4)
- GPR6 (G protein-coupled receptor 6)
- DNMT3A (DNA methyltransferase 3 alpha)
- MECP2 (methyl-CpG binding protein 2)
- FOXP2 (forkhead box P2)
- NF1 (neurofibromin 1)
- BRAF (B-Raf proto-oncogene, serine/threonine kinase)
- ADCY8 (adenylate cyclase 8)
- CACNA1C (calcium voltage-gated channel subunit alpha1 C)
- ARHGDIA (Rho GDP dissociation inhibitor alpha)
- TXNRD2 (thioredoxin reductase 2)
- SNAP25 (synaptosome associated protein 25)
- BDNF (brain derived neurotrophic factor)
- PTPRO (protein tyrosine phosphatase receptor type O)
- NETO1 (neuropilin and tolloid like 1)
- RANBP9 (RAN binding protein 9)
- DLG2 (discs large MAGUK scaffold protein 2)
- MMP3 (matrix metallopeptidase 3)
- HDAC4 (histone deacetylase 4)
- CLCN4 (Cl-/H+ antiporter 4)
- DRD1 (dopamine receptor D1)
- GPR61 (G protein-coupled receptor 61)
- APOE (apolipoprotein E)
- GRID2 (glutamate ionotropic receptor delta type subunit 2)
- LRP2 (LDL receptor related protein 2)
- VCP (valosin containing protein)
- GRIN2A (glutamate ionotropic receptor NMDA type subunit 2A)
- CALB2 (calbindin 2)
- PPP1R1B (protein phosphatase 1 regulatory inhibitor subunit 1B)
- MAPT (microtubule associated protein tau)
- NTSR1 (neurotensin receptor 1)
- EID1 (EP300 interacting inhibitor of differentiation 1)
- CRBN (cereblon)
- TPH1 (tryptophan hydroxylase 1)
- DRD3 (dopamine receptor D3)
- BACE1 (beta-secretase 1)
- PSEN1 (presenilin 1)
- COMT (catechol-O-methyltransferase)
- BAIAP2 (BAR/IMD domain containing adaptor protein 2)
